Organism: Homo sapiens
Source: Enrichr library Rummagene transcription factors
Set type: gene sets mined from supplementary tables of open-access papers
Resource: https://rummagene.com/

Genes (19):
- BIRC3 (baculoviral IAP repeat containing 3)
- BTG2 (BTG anti-proliferation factor 2)
- CSF1 (colony stimulating factor 1)
- CXCL1 (C-X-C motif chemokine ligand 1)
- CXCL2 (C-X-C motif chemokine ligand 2)
- CXCL3 (C-X-C motif chemokine ligand 3)
- DUSP16 (dual specificity phosphatase 16)
- DUSP6 (dual specificity phosphatase 6)
- IFNGR2 (interferon gamma receptor 2)
- IRF1 (interferon regulatory factor 1)
- LCN2 (lipocalin 2)
- MAP3K8 (mitogen-activated protein kinase kinase kinase 8)
- MDM2 (MDM2 proto-oncogene)
- NFKB2 (nuclear factor kappa B subunit 2)
- NFKBIA (NFKB inhibitor alpha)
- NFKBIB (NFKB inhibitor beta)
- RELB (RELB proto-oncogene, NF-kB subunit)
- TNFAIP3 (TNF alpha induced protein 3)
- TNIP1 (TNFAIP3 interacting protein 1)

Gene list: PMC6145927-41467 2018 5729 MOESM6 ESM.xlsx-TF Activity Genesets-RASHI NFKB1 TARGETS NFKB1
Study: PMC6145927
